# P6.aa

Organism: Caenorhabditis elegans
Source: WormBase anatomy annotations

post-embryonic cell of pedigree P6.aa

Genes expressed here (1):
- pag-3 (Zinc finger protein GFI1 homolog pag-3): WBPaper00005229

Identifier: WBbt:0007257
Parent terms: is a post-embryonic cell
